# regulation of inclusion body assembly

Organism: Homo sapiens
Source: Harmonizome dataset GO Biological Process Annotations
Set type: biological process
Association: gene-biological process associations from curated gene annotations
Measurement: association by literature curation

Any process that modulates the rate, frequency, or extent of inclusion body assembly. Inclusion body assembly is the aggregation, arrangement and bonding together of a set of components to form an inclusion body. (Gene Ontology, GO_0090083)

Genes (13):
- BAG5 (BAG cochaperone 5)
- CDC34 (cell division cycle 34, ubiquitin conjugating enzyme)
- CLU (clusterin)
- DNAJA4 (DnaJ heat shock protein family (Hsp40) member A4)
- DNAJB1 (DnaJ heat shock protein family (Hsp40) member B1)
- DNAJB2 (DnaJ heat shock protein family (Hsp40) member B2)
- DNAJB6 (DnaJ heat shock protein family (Hsp40) member B6)
- DNAJB8 (DnaJ heat shock protein family (Hsp40) member B8)
- HSPA2 (heat shock protein family A (Hsp70) member 2)
- PSMC5 (proteasome 26S subunit, ATPase 5)
- SACS (sacsin molecular chaperone)
- SNCAIP (synuclein alpha interacting protein)
- SORL1 (sortilin related receptor 1)

Link: http://amigo.geneontology.org/amigo/term/GO:0090083
